# electron transport coupled proton transport

Organism: Pseudomonas aeruginosa PAO1
Source: Gene Ontology annotations
Aspect: biological process
Evidence codes: IBA biological aspect of ancestor; IEA electronic annotation

The transport of protons against an electrochemical gradient, using energy from electron transport.

Genes annotated directly (2):
- coxA (cytochrome C oxidase subunit I): involved in, IEA
- cyoD (cytochrome o ubiquinol oxidase subunit IV): involved in, IEA; IBA

Genes annotated directly: involved in, IBA (5):
cyoB, cyoC, nuoB, nuoL, nuoM

Identifier: GO:0015990
Parent terms: is a energy coupled proton transmembrane transport, against electrochemical gradient
